Disease: infantile neuronal ceroid lipofuscinosis 1
Species: Homo sapiens
Database: GenCC gene-disease validity submissions
Identifier: MONDO:0979339

Genes (1):
- PPT1 (palmitoyl-protein thioesterase 1): supportive (autosomal recessive, Orphanet) PMID:7637805 PMID:32412666
